Gene set: Long Foot
Species: Homo sapiens
Database: Harmonizome dataset DisGeNET Gene-Phenotype Associations
Description: Increased back to front length of the foot. (Human Phenotype Ontology, HP_0001833)
Link: https://www.disgenet.org/browser/0/1/0/C0576225
Set type: phenotype
Association: gene-phenotype associations curated from genetic association studies
Measurement: genetic association by data aggregation from genome-wide association and other genetic association studies

Genes (18):
AGPAT2, ASNS, BSCL2, EED, FIBP, FLNA, GPR101, HERC1, INSR, NSD1, PACS1, PDGFRB, PIGL, POLR3A, RPS6KA3, SETD2, UBE3B, UPF3B
